Organism: Sus scrofa
Source: Gene Ontology annotations
Aspect: molecular function
Further genes annotated only to more specific terms: 379
Evidence codes: IEA electronic annotation

Genes annotated directly (1):
- NUDT12 (nudix hydrolase 12): enables, IEA

GO term: catalytic activity, acting on RNA
Catalytic activity that acts to modify RNA.
Identifier: GO:0140098
Parent terms: is a catalytic activity, acting on a nucleic acid
Child terms with annotated genes: second spliceosomal transesterification activity (1); RNA helicase activity (68); RNA-3'-phosphate cyclase activity (1); RNA nuclease activity (106); RNA methyltransferase activity (61); RNA guanylyltransferase activity (2); RNA ligase activity (3); RNA strand annealing activity (3); DNA/RNA helicase activity (6); oxidative RNA demethylase activity (8); RNA uridylyltransferase activity (2); RNA polymerase activity (26); template-free RNA nucleotidyltransferase activity (1); catalytic activity, acting on a tRNA (147); catalytic activity, acting on a rRNA (25); RNA topoisomerase activity (1); mRNA 5'-triphosphate monophosphatase activity (1); RNA 2',3'-cyclic phosphatase activity (2); RNA 2'-phosphatase activity (1)
